Organism: Mus musculus
Source: miEAA, GO Annotations indirect mature

microRNAs (19):
mmu-miR-124-3p, mmu-miR-125b-5p, mmu-miR-135a-2-3p, mmu-miR-136-5p, mmu-miR-150-5p, mmu-miR-155-5p, mmu-miR-26a-5p, mmu-miR-29a-3p, mmu-miR-30e-5p, mmu-miR-338-3p, mmu-miR-3474, mmu-miR-466d-5p, mmu-miR-466i-5p, mmu-miR-466k, mmu-miR-466l-5p, mmu-miR-5107-5p, mmu-miR-5132-5p, mmu-miR-7b-5p, mmu-miR-877-5p

microRNA set: negative regulation of erythrocyte differentiation (GO:0045647)
